Organism: Caenorhabditis elegans
Source: WormEnrichr library GO Biological Process AutoRIF
Set type: genes linked to the term through PubMed papers that mention both

Genes (23):
aak-1, aak-2, age-1, daf-11, daf-15, daf-16, daf-2, daf-28, daf-7, daf-9, dbl-1, egl-4, F46C5.9, hsp-70, ins-1, ins-6, kin-29, lag-2, lin-12, lon-1, mif-4, nuo-1, pha-4

Set: dauer exit (GO:0043054)
